15073113-Table1
Homo sapiens, Harmonizome dataset GeneSigDB Published Gene Signatures

Study: PMID:15073113
Link: http://genesigdb.org/genesigdb/signaturedetail.jsp?signatureId=15073113-Table1
Set type: PubMedID
Association: gene-PubMedID associations by PubMedID of publication reporting gene signature
Measurement: association by data aggregation

Genes (22):
- CELF2 (CUGBP Elav-like family member 2)
- FHL1 (four and a half LIM domains 1)
- PLEKHO1 (pleckstrin homology domain containing O1)
- THBD (thrombomodulin)
- SCD (stearoyl-CoA desaturase)
- ATP7B (ATPase copper transporting beta)
- NUMB (NUMB endocytic adaptor protein)
- GPC3 (glypican 3)
- IFI27 (interferon alpha inducible protein 27)
- GATA6 (GATA binding protein 6)
- MYLK (myosin light chain kinase)
- GATA4 (GATA binding protein 4)
- CORO1A (coronin 1A)
- PIM2 (Pim-2 proto-oncogene, serine/threonine kinase)
- CAMSAP3 (calmodulin regulated spectrin associated protein family member 3)
- SERPINA5 (serpin family A member 5)
- FBLN2 (fibulin 2)
- GJB1 (gap junction protein beta 1)
- ERMP1 (endoplasmic reticulum metallopeptidase 1)
- SDC4 (syndecan 4)
- TCF4 (transcription factor 4)
- NDE1 (nudE neurodevelopment protein 1)
